Organism: Homo sapiens
Source: Enrichr library Rummagene kinases
Set type: gene sets mined from supplementary tables of open-access papers
Resource: https://rummagene.com/

Genes (10):
GABRE, RAMP1, DYNC1I1, DNASE1L1, HOPX, GPRC5C, BCL2L1, SLC16A12, TLR3, FZD3

Set: PMC6308911-mmc1.xlsx-ENCODE IR IGH NGH-Unnamed 49 INSR
Study: PMC6308911
